LRPPRC (Homo sapiens): relations recorded in curated interaction databases (part 1 of 2)

LRPPRC interacts with AAR2 (BioGRID) [PMID 28515276]; AARS2 (BioGRID) [PMID 34079125]; AASS (BioGRID) [PMID 31536960]; AATF (BioGRID) [PMID 31363146]; ABCB7 (BioGRID) [PMID 32877691]; ACACA (BioGRID) [PMID 35831314]; ACAD9 (BioGRID) [PMID 32877691]; ACADM (BioGRID) [PMID 32877691]; ACAT1 (BioGRID) [PMID 32877691]; ACE (IntAct) [PMID 24502978]; ACE2 (BioGRID) [PMID 36057605]; ACOT1 (BioGRID) [PMID 32877691]; ACOT2 (BioGRID) [PMID 32877691]; ACOT7 (IntAct) [PMID 24502978]; ACP3 (BioGRID) [PMID 28675297]; ACSBG1 (IntAct) [PMID 24502978]; ACTB (IntAct) [PMID 15047060]; ADARB1 (BioGRID) [PMID 26344197]; ADRB2 (BioGRID) [PMID 23798571]; ADRM1 (BioGRID) [PMID 35831314]; AFG3L2 (BioGRID) [PMID 32877691]; AGR2 (BioGRID) [PMID 30575818]; AHCY (IntAct) [PMID 28877994]; AHCYL1 (BioGRID) [PMID 35831314]; AHSA1 (IntAct) [PMID 24502978].
LRPPRC interacts with AIFM1 (BioGRID) [PMID 34079125]; AIMP2 (BioGRID) [PMID 31792442, 35546148]; AK4 (BioGRID) [PMID 32877691]; AKAP1 (BioGRID) [PMID 34079125]; ALAS1 (BioGRID) [PMID 32877691]; ALDH16A1 (BioGRID) [PMID 31536960]; ALDH2 (BioGRID) [PMID 32877691]; ANKRD1 (IntAct/BioGRID) [PMID 23414517]; ANKRD55 (BioGRID) [PMID 31620119]; ANLN (BioGRID) [PMID 31586073]; ANXA1 (IntAct) [PMID 15047060]; ANXA2 (IntAct) [PMID 15047060]; ANXA6 (IntAct) [PMID 15047060]; APOE (BioGRID) [PMID 31536960]; APP (IntAct/BioGRID) [PMID 25959826, 31536960]; ARF6 (IntAct/BioGRID) [PMID 17353931, 34079125]; ARFGEF1 (BioGRID) [PMID 35831314]; ARMCX3 (BioGRID) [PMID 31536960]; ASAH1 (BioGRID) [PMID 35831314]; ASB5 (BioGRID) [PMID 24337577]; ASPH (BioGRID) [PMID 31536960]; ASXL2 (BioGRID) [PMID 36180891]; ATAD2 (IntAct) [PMID 24502978]; ATAD3A (IntAct) [PMID 22453275]; ATAD3B (IntAct) [PMID 22453275].
LRPPRC interacts with ATG101 (IntAct/BioGRID) [PMID 20562859]; ATP1A1 (BioGRID) [PMID 35681168]; ATP2A2 (BioGRID) [PMID 31536960]; ATP5F1A (IntAct) [PMID 15047060]; ATP5F1B (IntAct/BioGRID) [PMID 28892042, 31536960, 32877691]; ATP5F1C (BioGRID) [PMID 31536960]; ATP5IF1 (BioGRID) [PMID 32877691]; ATP5MF-PTCD1 (BioGRID) [PMID 32877691]; ATP5PB (BioGRID) [PMID 31536960, 32877691]; ATP5PF (BioGRID) [PMID 32877691]; ATP6V1A (BioGRID) [PMID 31536960]; ATPAF1 (BioGRID) [PMID 32877691]; AUH (BioGRID) [PMID 31536960, 32877691]; AURKA (BioGRID) [PMID 23443559]; AURKAIP1 (IntAct/BioGRID) [PMID 29568061]; AURKB (BioGRID) [PMID 23443559]; BABAM2 (IntAct/BioGRID) [PMID 19615732]; BAP1 (BioGRID) [PMID 35446349]; BCAP31 (BioGRID) [PMID 31536960]; BCKDHA (BioGRID) [PMID 31536960]; BCKDHB (BioGRID) [PMID 31536960]; BCL2 (BioGRID) [PMID 23822101]; BCS1L (BioGRID) [PMID 32877691]; BECN1 (BioGRID) [PMID 23822101]; BIRC3 (BioGRID) [PMID 30948266].
LRPPRC interacts with BMI1 (IntAct/BioGRID) [PMID 24457600, 34316702]; BRD7 (BioGRID) [PMID 30940648]; BTF3 (BioGRID) [PMID 33644029]; BZW1 (BioGRID) [PMID 35831314]; C1QBP (IntAct/BioGRID) [PMID 22904065, 28892042, 32877691]; C8orf82 (BioGRID) [PMID 32877691]; C9orf78 (BioGRID) [PMID 35241646]; CAD (BioGRID) [PMID 35831314]; CALM1 (BioGRID) [PMID 35271311]; CALM2 (BioGRID) [PMID 35271311]; CALM3 (BioGRID) [PMID 35271311]; CANX (BioGRID) [PMID 31536960]; CAPZA2 (IntAct/BioGRID) [PMID 26496610]; CAPZB (BioGRID) [PMID 35271311]; CARS2 (BioGRID) [PMID 32877691]; CCAR2 (BioGRID) [PMID 35831314]; CCDC47 (BioGRID) [PMID 35271311]; CCDC8 (BioGRID) [PMID 24711643]; CCDC90B (BioGRID) [PMID 32877691]; CCNA1 (IntAct) [PMID 17353931]; CCNF (BioGRID) [PMID 36114006]; CD247 (IntAct) [PMID 24502978]; CD274 (BioGRID) [PMID 36376293]; CD4 (IntAct/BioGRID) [PMID 15047060]; CDC14A (BioGRID) [PMID 28675297].
LRPPRC interacts with CDC25A (BioGRID) [PMID 28675297]; CDC25C (BioGRID) [PMID 28675297]; CDC34 (BioGRID) [PMID 29564676]; CDH1 (IntAct/BioGRID) [PMID 34591612]; CDK2 (BioGRID) [PMID 21319273]; CDKN1A (BioGRID) [PMID 23443559]; CECR2 (BioGRID) [PMID 11827465]; CENPA (BioGRID) [PMID 34079125]; CENPE (IntAct/BioGRID) [PMID 26496610]; CEP250 (BioGRID) [PMID 23443559]; CEP76 (BioGRID) [PMID 23443559]; CFLAR (IntAct) [PMID 24502978]; CFTR (IntAct/BioGRID) [PMID 26618866, 36012204]; CHCHD1 (BioGRID) [PMID 32877691]; CHMP4B (BioGRID) [PMID 31586073]; CHMP4C (BioGRID) [PMID 31586073]; CHUK (HPRD) [PMID 14743216]; CIT (BioGRID) [PMID 31586073]; CLEC16A (BioGRID) [PMID 36538041]; CLPB (BioGRID) [PMID 35831314]; CLPP (BioGRID) [PMID 32628020, 32877691]; CLPX (BioGRID) [PMID 32877691]; CNTF (HPRD) [PMID 11464862]; CNTFR (HPRD) [PMID 11464862]; COA3 (BioGRID) [PMID 23362268].
LRPPRC interacts with COIL (BioGRID) [PMID 34079125]; COMT (BioGRID) [PMID 31536960]; COQ5 (BioGRID) [PMID 32877691]; COQ8A (IntAct/BioGRID) [PMID 32707033]; CORO1C (BioGRID) [PMID 31536960]; COX15 (BioGRID) [PMID 32877691]; COX4I1 (BioGRID) [PMID 32877691, 34079125]; COX5A (BioGRID) [PMID 32877691]; COX8A (BioGRID) [PMID 34079125]; CPS1 (BioGRID) [PMID 22939629]; CRY1 (BioGRID) [PMID 25756610]; CRY2 (BioGRID) [PMID 25756610]; CRYZ (BioGRID) [PMID 32877691]; CS (BioGRID) [PMID 32877691, 34079125]; CTNNB1 (BioGRID) [PMID 31536960]; CTTN (IntAct) [PMID 28877994]; CUL1 (BioGRID/HPRD) [PMID 14743216, 35831314]; CUL3 (BioGRID) [PMID 35563538]; CUL4A (BioGRID) [PMID 32235678]; CUL4B (BioGRID) [PMID 28225217]; CUL7 (BioGRID) [PMID 24711643]; CYC1 (BioGRID) [PMID 31536960]; DAP3 (BioGRID) [PMID 32877691]; DBT (BioGRID) [PMID 32877691]; DDB1 (BioGRID) [PMID 35831314].
LRPPRC interacts with DDRGK1 (BioGRID) [PMID 32807901]; DDX28 (IntAct/BioGRID) [PMID 28892042, 32877691]; DDX3X (IntAct) [PMID 15047060]; DDX5 (IntAct) [PMID 15047060]; DDX6 (BioGRID) [PMID 26344197]; DERL1 (BioGRID) [PMID 34079125]; DGCR2 (BioGRID) [PMID 33961781]; DHRS2 (IntAct) [PMID 15047060]; DHX30 (BioGRID) [PMID 32877691]; DHX9 (IntAct/BioGRID) [PMID 24502978, 31536960]; DLAT (IntAct/BioGRID) [PMID 28892042, 31536960, 32877691]; DLD (IntAct) [PMID 28892042]; DLST (IntAct/BioGRID) [PMID 28892042, 32877691]; DNAJA1 (BioGRID) [PMID 35831314]; DNAJA2 (BioGRID) [PMID 35831314]; DNAJA3 (BioGRID) [PMID 33957083]; DNAJC15 (BioGRID) [PMID 33957083]; DNAJC19 (BioGRID) [PMID 33957083]; DNAJC28 (BioGRID) [PMID 33957083]; DNAJC30 (BioGRID) [PMID 33957083]; DNAJC4 (BioGRID) [PMID 33957083]; DNAJC6 (BioGRID) [PMID 28675297]; DNASE1L3 (IntAct) [PMID 24502978]; DNHD1 (IntAct) [PMID 24502978]; DUSP1 (IntAct/BioGRID) [PMID 31980649].
LRPPRC interacts with DUSP13A (BioGRID) [PMID 28675297]; DUSP13B (BioGRID) [PMID 28675297]; DUSP14 (BioGRID) [PMID 28675297]; DUSP15 (BioGRID) [PMID 28675297]; DUSP2 (BioGRID) [PMID 28675297]; DUSP21 (BioGRID) [PMID 28675297]; DUSP23 (BioGRID) [PMID 28675297]; DUSP26 (BioGRID) [PMID 28675297]; DUSP28 (BioGRID) [PMID 28675297]; DUSP3 (BioGRID) [PMID 28675297]; DUSP4 (BioGRID) [PMID 28675297]; DUSP6 (IntAct/BioGRID) [PMID 28675297, 31980649]; E2F3 (IntAct) [PMID 22157815]; E2F4 (BioGRID) [PMID 35253629]; EARS2 (BioGRID) [PMID 32877691]; ECHS1 (BioGRID) [PMID 32877691]; ECSIT (BioGRID) [PMID 32877691]; ECT2 (BioGRID) [PMID 31586073]; EDEM3 (IntAct/BioGRID) [PMID 26496610]; EEF1B2 (IntAct) [PMID 15047060]; EEF1G (IntAct) [PMID 24502978]; EFTUD2 (BioGRID) [PMID 28515276]; EGFR (BioGRID) [PMID 24797263]; EGLN3 (BioGRID) [PMID 26972000]; EIF2AK4 (IntAct/BioGRID) [PMID 26496610].
LRPPRC interacts with EIF3B (IntAct) [PMID 15047060]; EIF3C (IntAct) [PMID 15047060]; EIF3D (IntAct) [PMID 15047060]; EIF3E (IntAct) [PMID 15047060]; EIF3I (IntAct) [PMID 15047060]; EIF3K (IntAct) [PMID 15047060]; EIF3M (IntAct) [PMID 15047060]; EIF4A2 (IntAct) [PMID 15047060]; EIF4E (IntAct) [PMID 19262567]; EIF4G1 (BioGRID) [PMID 35831314]; EIF5A (IntAct) [PMID 24502978]; ELAC2 (BioGRID) [PMID 32877691]; EMC2 (BioGRID) [PMID 31536960]; EMC4 (BioGRID) [PMID 31536960]; EMC8 (BioGRID) [PMID 31536960]; EML4 (BioGRID) [PMID 35831314]; ENO1 (IntAct) [PMID 15047060]; EPB41 (IntAct) [PMID 17353931]; EPRS1 (BioGRID) [PMID 31536960]; ERAL1 (IntAct/BioGRID) [PMID 28892042, 32877691]; ERBB2 (IntAct/BioGRID) [PMID 24189400, 35384245]; ERBB3 (IntAct/BioGRID) [PMID 24189400]; ERCC5 (IntAct/BioGRID) [PMID 26496610]; ESR1 (BioGRID) [PMID 33731348]; ESR2 (BioGRID) [PMID 29509190].
LRPPRC interacts with ESRRB (BioGRID) [PMID 24189400]; ETFA (BioGRID) [PMID 32877691]; ETFB (IntAct/BioGRID) [PMID 26496610, 32877691]; ETFDH (BioGRID) [PMID 31536960]; EWSR1 (IntAct) [PMID 24502978]; EXD2 (BioGRID) [PMID 32877691]; EZH2 (BioGRID) [PMID 24457600, 36517590]; FANCD2 (BioGRID) [PMID 31180492]; FARSB (IntAct) [PMID 15047060]; FASTKD2 (IntAct/BioGRID) [PMID 28892042, 32877691]; FASTKD3 (IntAct/BioGRID) [PMID 20869947, 32877691]; FASTKD5 (BioGRID) [PMID 32877691]; FBP1 (BioGRID) [PMID 32041737]; FBXL5 (BioGRID) [PMID 33961781]; FBXO25 (BioGRID) [PMID 20473970]; FBXO6 (BioGRID) [PMID 22268729]; FBXW11 (BioGRID/HPRD) [PMID 14743216, 25515538, 35831314]; FBXW7 (BioGRID) [PMID 33658012]; FEN1 (IntAct/BioGRID) [PMID 26496610]; FGD5 (BioGRID) [PMID 33762435]; FHIP1B (IntAct) [PMID 34882091]; FHIP2A (IntAct) [PMID 34882091]; FHIP2B (IntAct) [PMID 34882091]; FLII (BioGRID) [PMID 35831314]; FN1 (BioGRID) [PMID 19738201].
LRPPRC interacts with FNDC3A (BioGRID) [PMID 32963011]; FOXO1 (BioGRID) [PMID 17050673]; FZR1 (BioGRID) [PMID 33306668]; GAB1 (IntAct/BioGRID) [PMID 31980649]; GABARAPL2 (IntAct/BioGRID) [PMID 17353931]; GADD45GIP1 (BioGRID) [PMID 32877691, 33961781]; GAPDH (IntAct) [PMID 15047060]; GAPVD1 (BioGRID) [PMID 35831314]; GATB (BioGRID) [PMID 32877691]; GATC (BioGRID) [PMID 32877691]; GATD3 (BioGRID) [PMID 32877691]; GCDH (BioGRID) [PMID 32877691]; GEMIN5 (BioGRID) [PMID 35831314]; GFM1 (BioGRID) [PMID 32877691]; GFM2 (BioGRID) [PMID 32877691]; GLDC (BioGRID) [PMID 34244482]; GLS (BioGRID) [PMID 32877691]; GLUD1 (BioGRID) [PMID 32877691]; GNAI2 (IntAct) [PMID 15047060]; GOLGA4 (BioGRID) [PMID 35831314]; GRK5 (BioGRID) [PMID 22952844]; GRSF1 (BioGRID) [PMID 29395067, 32877691]; GRWD1 (BioGRID) [PMID 29991511]; GSPT1 (BioGRID) [PMID 35831314]; GSTK1 (IntAct/BioGRID) [PMID 17353931].
LRPPRC interacts with GTPBP10 (BioGRID) [PMID 32877691]; GUF1 (BioGRID) [PMID 32877691]; H2AC4 (BioGRID) [PMID 27248496]; H2AC8 (BioGRID) [PMID 27248496]; H2AZ2 (IntAct) [PMID 24502978]; H2BC10 (IntAct) [PMID 15047060]; H2BC3 (BioGRID) [PMID 27248496]; H2BC4 (IntAct) [PMID 15047060]; H2BC6 (IntAct) [PMID 15047060]; H2BC7 (IntAct) [PMID 15047060]; H2BC8 (IntAct) [PMID 15047060]; H3-3A (BioGRID) [PMID 35831314]; H3-3B (BioGRID) [PMID 35831314]; H4C1 (IntAct/BioGRID) [PMID 24502978, 27248496]; H4C11 (IntAct/BioGRID) [PMID 24502978, 27248496]; H4C12 (IntAct/BioGRID) [PMID 24502978, 27248496]; H4C13 (IntAct/BioGRID) [PMID 24502978, 27248496]; H4C14 (IntAct/BioGRID) [PMID 24502978, 27248496]; H4C15 (IntAct/BioGRID) [PMID 24502978, 27248496]; H4C16 (IntAct/BioGRID) [PMID 24502978, 27248496]; H4C2 (IntAct/BioGRID) [PMID 24502978, 27248496]; H4C3 (IntAct/BioGRID) [PMID 24502978, 27248496]; H4C4 (IntAct/BioGRID) [PMID 24502978, 27248496]; H4C5 (IntAct/BioGRID) [PMID 24502978, 27248496]; H4C6 (IntAct/BioGRID) [PMID 24502978, 27248496].
LRPPRC interacts with H4C8 (IntAct/BioGRID) [PMID 24502978, 27248496]; H4C9 (IntAct/BioGRID) [PMID 24502978, 27248496]; HADH (BioGRID) [PMID 32877691]; HADHA (IntAct/BioGRID) [PMID 28892042, 31536960, 32877691]; HADHB (BioGRID) [PMID 31536960]; HAPSTR1 (BioGRID) [PMID 35776542]; HARS2 (BioGRID) [PMID 32877691]; HAT1 (BioGRID) [PMID 35831314]; HAUS2 (BioGRID) [PMID 23443559]; HCK (IntAct/BioGRID) [PMID 31980649]; HDAC1 (BioGRID) [PMID 35831314]; HDAC5 (BioGRID) [PMID 21081666]; HDAC6 (BioGRID) [PMID 35676659]; HEBP2 (BioGRID/HPRD) [PMID 11827465]; HERC2 (IntAct) [PMID 29426014]; HEXIM1 (BioGRID) [PMID 29845934]; HIF1A (BioGRID) [PMID 27320910]; HINT2 (BioGRID) [PMID 32877691]; HK1 (BioGRID) [PMID 31536960]; HLA-B (IntAct) [PMID 17353931]; HMOX2 (BioGRID) [PMID 31536960]; HNRNPA1 (IntAct/BioGRID) [PMID 15047060, 22446626, 25324306, 35831314]; HNRNPA2B1 (IntAct) [PMID 15047060]; HNRNPA3 (IntAct) [PMID 24502978]; HNRNPAB (BioGRID) [PMID 32877691].
LRPPRC interacts with HNRNPCL2 (IntAct) [PMID 24502978]; HNRNPD (IntAct) [PMID 15047060]; HNRNPDL (BioGRID) [PMID 32877691]; HNRNPF (BioGRID) [PMID 35831314]; HNRNPH1 (IntAct) [PMID 15047060, 24502978]; HNRNPL (BioGRID) [PMID 28611215, 32877691, 35271311]; HNRNPR (BioGRID) [PMID 32877691]; HNRNPU (IntAct) [PMID 24502978]; HNRNPUL1 (BioGRID) [PMID 32877691]; HSCB (IntAct/BioGRID) [PMID 28380382, 33957083]; HSD17B10 (BioGRID) [PMID 32877691]; HSDL2 (BioGRID) [PMID 32877691]; HSF1 (BioGRID) [PMID 36339263]; HSP90AA1 (IntAct/BioGRID) [PMID 15047060, 31536960]; HSP90AB1 (IntAct/BioGRID) [PMID 15047060, 31536960]; HSP90B1 (BioGRID) [PMID 31536960, 35831314]; HSPA1A (BioGRID) [PMID 32687490]; HSPA1B (BioGRID) [PMID 32687490]; HSPA5 (IntAct/BioGRID) [PMID 28892042, 35831314, 36042349]; HSPA7 (BioGRID) [PMID 32687490]; HSPA8 (IntAct/BioGRID) [PMID 15047060, 26496610, 32687490]; HSPA9 (IntAct/BioGRID) [PMID 28892042, 33957083]; HSPD1 (IntAct/BioGRID) [PMID 15047060, 28892042, 29568061]; HSPH1 (BioGRID) [PMID 35831314]; IARS2 (BioGRID) [PMID 32877691].
LRPPRC interacts with IBA57 (BioGRID) [PMID 32877691]; IDH3A (BioGRID) [PMID 32877691]; IFTAP (IntAct) [PMID 35016035]; IGF2BP1 (IntAct/BioGRID) [PMID 19029303, 35271311]; IKBKB (BioGRID/HPRD) [PMID 14743216, 35831314]; IKBKE (IntAct/BioGRID) [PMID 17353931]; IKBKG (IntAct/HPRD) [PMID 14743216]; ILF3 (BioGRID) [PMID 22939629, 31536960]; IMMP1L (IntAct/BioGRID) [PMID 31617661]; IMMP2L (IntAct/BioGRID) [PMID 31617661]; IPO5 (BioGRID) [PMID 35831314]; IQANK1 (IntAct) [PMID 24502978]; IQGAP1 (BioGRID) [PMID 35831314]; IQGAP2 (BioGRID/HPRD) [PMID 14743216, 35831314]; ITGA4 (BioGRID) [PMID 22623428]; ITPR3 (IntAct/BioGRID) [PMID 26496610]; IVNS1ABP (BioGRID) [PMID 23825951]; JUN (IntAct) [PMID 25609649]; JUP (BioGRID) [PMID 27684187]; KARS1 (BioGRID) [PMID 31536960]; KAT6A (BioGRID) [PMID 36180891]; KCTD9 (BioGRID) [PMID 36055981]; KGD4 (BioGRID) [PMID 32877691]; KHDRBS1 (BioGRID) [PMID 35831314]; KIF14 (BioGRID) [PMID 31586073].
LRPPRC interacts with KIF15 (BioGRID) [PMID 35831314]; KIF20A (BioGRID) [PMID 31586073]; KIF23 (BioGRID) [PMID 31586073]; KIF5B (BioGRID) [PMID 35831314]; KLC1 (BioGRID) [PMID 35831314]; KPNA2 (BioGRID/HPRD) [PMID 14743216, 35831314]; KPNB1 (IntAct) [PMID 15047060]; L1TD1 (IntAct) [PMID 25702638]; LACTB (BioGRID) [PMID 31536960]; LAMTOR2 (BioGRID) [PMID 31536960]; LARP1 (BioGRID) [PMID 35831314]; LARS1 (BioGRID) [PMID 31536960]; LARS2 (BioGRID) [PMID 32877691]; LCK (IntAct) [PMID 15047060]; LETM1 (BioGRID) [PMID 32877691]; LGR4 (BioGRID) [PMID 24639526]; LINC01554 (BioGRID) [PMID 30809309]; LMAN1 (BioGRID) [PMID 26344197]; LMBR1L (BioGRID) [PMID 31073040]; LONP1 (IntAct/BioGRID) [PMID 26496610, 31536960, 32877691]; LPAR6 (HPRD) [PMID 14743216]; LRRC59 (BioGRID) [PMID 31536960]; LRRK2 (IntAct) [PMID 31046837]; LSM4 (BioGRID) [PMID 26344197]; LYPLAL1 (BioGRID) [PMID 32877691].
LRPPRC interacts with MACROH2A1 (IntAct) [PMID 24502978]; MAFB (BioGRID) [PMID 31822558]; MAGEA3 (BioGRID) [PMID 31267705]; MAGEA6 (IntAct/BioGRID) [PMID 17353931]; MAGED1 (IntAct/BioGRID) [PMID 17353931]; MALSU1 (IntAct) [PMID 28892042]; MAP1B (BioGRID) [PMID 35777956]; MAP1S (BioGRID) [PMID 11827465, 15907802]; MAP2K2 (IntAct/BioGRID) [PMID 32707033]; MAP4 (BioGRID) [PMID 35831314]; MAPK3 (IntAct/BioGRID) [PMID 31980649]; MAPT (IntAct) [PMID 35063084]; MATR3 (BioGRID) [PMID 29511296]; MCAT (IntAct) [PMID 28892042]; MCC (IntAct/HPRD) [PMID 14743216, 17353931]; MCM2 (BioGRID) [PMID 25963833]; MCUB (BioGRID) [PMID 32877691]; MCUR1 (BioGRID) [PMID 32877691]; MDH2 (BioGRID) [PMID 32877691]; ME2 (BioGRID) [PMID 32877691]; MEPCE (BioGRID) [PMID 29845934]; MERTK (HPRD) [PMID 11827465]; METTL14 (IntAct/BioGRID) [PMID 29507755]; METTL15 (BioGRID) [PMID 32877691]; METTL17 (BioGRID) [PMID 32877691].
LRPPRC interacts with METTL22 (BioGRID) [PMID 23349634]; MEX3C (IntAct/BioGRID) [PMID 22863774, 26471122]; MGME1 (BioGRID) [PMID 32877691]; MGST3 (IntAct/BioGRID) [PMID 29568061, 31536960]; MICOS10 (BioGRID) [PMID 31536960]; MIEF1 (IntAct) [PMID 28892042]; MINDY4 (BioGRID) [PMID 29795372]; MIR1-1 (BioGRID) [PMID 28431233]; MIR1-2 (BioGRID) [PMID 28431233]; MIR106A (BioGRID) [PMID 28431233]; MIR106B (BioGRID) [PMID 28431233]; MIR107 (BioGRID) [PMID 28431233]; MIR10B (BioGRID) [PMID 28431233]; MIR122 (BioGRID) [PMID 28431233]; MIR128-1 (BioGRID) [PMID 28431233]; MIR128-2 (BioGRID) [PMID 28431233]; MIR138-1 (BioGRID) [PMID 28431233]; MIR138-2 (BioGRID) [PMID 28431233]; MIR140 (BioGRID) [PMID 28431233]; MIR141 (BioGRID) [PMID 28431233]; MIR143 (BioGRID) [PMID 28431233]; MIR145 (BioGRID) [PMID 28431233]; MIR155 (BioGRID) [PMID 28431233]; MIR15A (BioGRID) [PMID 28431233]; MIR15B (BioGRID) [PMID 28431233].
LRPPRC interacts with MIR16-1 (BioGRID) [PMID 28431233]; MIR16-2 (BioGRID) [PMID 28431233]; MIR17 (BioGRID) [PMID 28431233]; MIR18A (BioGRID) [PMID 28431233]; MIR18B (BioGRID) [PMID 28431233]; MIR199A1 (BioGRID) [PMID 28431233]; MIR199A2 (BioGRID) [PMID 28431233]; MIR19A (BioGRID) [PMID 28431233]; MIR19B1 (BioGRID) [PMID 28431233]; MIR19B2 (BioGRID) [PMID 28431233]; MIR200A (BioGRID) [PMID 28431233]; MIR200B (BioGRID) [PMID 28431233]; MIR200C (BioGRID) [PMID 28431233]; MIR205 (BioGRID) [PMID 28431233]; MIR206 (BioGRID) [PMID 28431233]; MIR20A (BioGRID) [PMID 28431233]; MIR20B (BioGRID) [PMID 28431233]; MIR21 (BioGRID) [PMID 28431233]; MIR214 (BioGRID) [PMID 28431233]; MIR221 (BioGRID) [PMID 28431233]; MIR222 (BioGRID) [PMID 28431233]; MIR25 (BioGRID) [PMID 28431233]; MIR29A (BioGRID) [PMID 28431233]; MIR29B1 (BioGRID) [PMID 28431233]; MIR29B2 (BioGRID) [PMID 28431233].
LRPPRC interacts with MIR29C (BioGRID) [PMID 28431233]; MIR31 (BioGRID) [PMID 28431233]; MIR34A (BioGRID) [PMID 28431233]; MIR34B (BioGRID) [PMID 28431233]; MIR34C (BioGRID) [PMID 28431233]; MIR363 (BioGRID) [PMID 28431233]; MIR429 (BioGRID) [PMID 28431233]; MIR451A (BioGRID) [PMID 28431233]; MIR7-2 (BioGRID) [PMID 28431233]; MIR7-3 (BioGRID) [PMID 28431233]; MIR9-1 (BioGRID) [PMID 28431233]; MIR9-2 (BioGRID) [PMID 28431233]; MIR9-3 (BioGRID) [PMID 28431233]; MIR92A1 (BioGRID) [PMID 28431233]; MIR92A2 (BioGRID) [PMID 28431233]; MIR93 (BioGRID) [PMID 28431233]; MIR98 (BioGRID) [PMID 28431233]; MIRLET7A1 (BioGRID) [PMID 28431233]; MIRLET7A2 (BioGRID) [PMID 28431233]; MIRLET7A3 (BioGRID) [PMID 28431233]; MIRLET7B (BioGRID) [PMID 28431233]; MIRLET7C (BioGRID) [PMID 28431233]; MIRLET7D (BioGRID) [PMID 28431233]; MIRLET7E (BioGRID) [PMID 28431233]; MIRLET7F1 (BioGRID) [PMID 28431233].
LRPPRC interacts with MIRLET7F2 (BioGRID) [PMID 28431233]; MIRLET7G (BioGRID) [PMID 28431233]; MIRLET7I (BioGRID) [PMID 28431233]; MMAB (BioGRID) [PMID 32877691]; MME (IntAct) [PMID 15047060]; MOSPD2 (IntAct) [PMID 29858488]; MOV10 (BioGRID) [PMID 22658674]; MRM1 (BioGRID) [PMID 29568061]; MRM3 (IntAct/BioGRID) [PMID 28892042, 32877691]; MRPL1 (BioGRID) [PMID 32877691]; MRPL10 (BioGRID) [PMID 32877691]; MRPL11 (BioGRID) [PMID 32877691]; MRPL12 (BioGRID) [PMID 32877691]; MRPL13 (BioGRID) [PMID 32877691]; MRPL14 (BioGRID) [PMID 32877691]; MRPL15 (BioGRID) [PMID 32877691]; MRPL17 (BioGRID) [PMID 32877691]; MRPL18 (BioGRID) [PMID 32877691]; MRPL19 (BioGRID) [PMID 32877691]; MRPL2 (BioGRID) [PMID 32877691]; MRPL20 (BioGRID) [PMID 32877691]; MRPL21 (BioGRID) [PMID 32877691]; MRPL22 (BioGRID) [PMID 32877691]; MRPL23 (BioGRID) [PMID 32877691]; MRPL24 (BioGRID) [PMID 32877691].